# transforming growth factor beta receptor activity, type I

Organism: Bos taurus
Source: Gene Ontology annotations
Aspect: molecular function
Evidence codes: IBA biological aspect of ancestor; IEA electronic annotation; ISS sequence or structural similarity

Combining with a complex of transforming growth factor beta and a type II TGF-beta receptor to initiate a change in cell activity; upon binding, acts as a downstream transducer of TGF-beta signals.

Genes annotated directly (5):
- ACVR1 (activin A receptor type 1): enables, IBA
- ACVRL1 (activin A receptor like type 1): enables, IBA; IEA
- BMPR1A (bone morphogenetic protein receptor type 1A): enables, IBA
- BMPR1B (bone morphogenetic protein receptor type 1B): enables, IEA
- TGFBR1 (transforming growth factor beta receptor 1): enables, ISS; IBA

Identifier: GO:0005025
Synonyms: type I TGF-beta receptor activity; type I TGFbeta receptor activity; type I transforming growth factor beta receptor activity
Parent terms: is a transforming growth factor beta receptor activity
